regulation of apoptotic cell clearance (GO:2000425)
Mus musculus, miEAA, GO Annotations mature

microRNAs (1):
mmu-miR-155-5p
